Organism: Gallus gallus
Source: Gene Ontology annotations
Aspect: biological process
Evidence codes: IEA electronic annotation; ISO sequence orthology

Genes annotated directly (3):
- FER (fer (fps/fes related) tyrosine kinase): involved in, IEA
- FZD4 (frizzled class receptor 4): involved in, IEA; ISO PMID:11044615
- LRP5 (LDL receptor related protein 5): involved in, IEA

GO term: extracellular matrix-cell signaling
Any process that mediates the transfer of information between the extracellular matrix and a cell.
Identifier: GO:0035426
Synonyms: cell-extracellular matrix signalling; extracellular matrix-cell signalling
Parent terms: is a cell communication; is a signaling
